Organism: Homo sapiens
Source: Harmonizome dataset HMDB Metabolites of Enzymes
Set type: metabolite
Association: protein-metabolite associations by manual literature curation
Measurement: association by literature curation

Genes (26):
APOC2, CEL, CES1, DGAT1, DGAT2, GPAT3, LIPC, LIPE, LIPF, LIPG, LPL, MGLL, MOGAT1, MOGAT2, MOGAT3, MTTP, P4HB, PLB1, PLIN4, PNLIP, PNLIPRP1, PNLIPRP2, PNLIPRP3, PNPLA2, PNPLA3,
PNPLA4

Set: TG(18:3(9Z,12Z,15Z)/18:2(9Z,12Z)/18:3(9Z,12Z,15Z))[iso3]
Link: http://www.hmdb.ca/metabolites/HMDB10507
